microRNA set: negative regulation of cell size (GO:0045792)
Species: Homo sapiens
Database: miEAA, GO Annotations indirect mature

microRNAs (323):
hsa-miR-26a-2-3p, hsa-miR-29b-3p, hsa-miR-29c-3p, hsa-miR-1294, hsa-miR-329-3p, hsa-miR-3201, hsa-miR-4640-5p, hsa-miR-5001-5p, hsa-miR-3191-5p, hsa-miR-4653-3p, hsa-miR-542-5p, hsa-miR-125a-3p, hsa-miR-1227-5p, hsa-miR-215-3p, hsa-miR-340-5p, hsa-miR-3652, hsa-miR-2467-3p, hsa-miR-92a-2-5p, hsa-miR-4753-5p, hsa-miR-4519, hsa-miR-6733-3p, hsa-miR-7150, hsa-miR-101-3p, hsa-let-7f-5p, hsa-miR-6508-3p,
hsa-miR-6788-5p, hsa-miR-3678-3p, hsa-miR-483-5p, hsa-miR-4492, hsa-miR-3685, hsa-miR-17-5p, hsa-miR-25-3p, hsa-miR-921, hsa-miR-3064-3p, hsa-miR-181b-5p, hsa-miR-492, hsa-miR-365a-3p, hsa-miR-6891-5p, hsa-miR-4430, hsa-miR-4653-5p, hsa-miR-6878-5p, hsa-miR-6845-5p, hsa-miR-200c-3p, hsa-miR-518c-3p, hsa-miR-141-3p, hsa-miR-4450, hsa-miR-301b-3p, hsa-miR-3134, hsa-miR-377-3p, hsa-miR-6873-3p,
hsa-miR-5681a, hsa-miR-6795-3p, hsa-miR-6755-3p, hsa-miR-4723-3p, hsa-miR-146a-5p, hsa-miR-889-5p, hsa-miR-6774-5p, hsa-miR-4695-5p, hsa-miR-592, hsa-miR-548av-3p, hsa-miR-519c-3p, hsa-miR-431-3p, hsa-miR-200a-5p, hsa-miR-152-3p, hsa-miR-638, hsa-miR-370-5p, hsa-miR-541-3p, hsa-miR-3671, hsa-miR-301b-5p, hsa-miR-483-3p, hsa-miR-4746-5p, hsa-miR-3173-3p, hsa-miR-3202, hsa-miR-32-5p, hsa-miR-2054,
hsa-miR-4328, hsa-miR-8063, hsa-miR-1908-5p, hsa-miR-3144-3p, hsa-let-7d-5p, hsa-miR-654-3p, hsa-miR-6089, hsa-miR-29a-3p, hsa-miR-4779, hsa-miR-4533, hsa-miR-6826-5p, hsa-miR-4281, hsa-miR-4749-5p, hsa-miR-494-3p, hsa-miR-4803, hsa-miR-5787, hsa-miR-216b-3p, hsa-miR-3934-5p, hsa-miR-130a-5p, hsa-miR-4726-5p, hsa-miR-196a-5p, hsa-miR-20a-3p, hsa-miR-4741, hsa-miR-6758-3p, hsa-miR-146a-3p,
hsa-miR-133a-5p, hsa-miR-4656, hsa-miR-519d-5p, hsa-miR-329-5p, hsa-miR-200b-5p, hsa-miR-652-5p, hsa-miR-504-3p, hsa-miR-548h-3p, hsa-miR-4725-5p, hsa-miR-122-5p, hsa-miR-6778-5p, hsa-miR-92b-3p, hsa-miR-130a-3p, hsa-miR-26a-1-3p, hsa-miR-128-1-5p, hsa-miR-153-3p, hsa-miR-20a-5p, hsa-miR-3936, hsa-miR-181a-5p, hsa-miR-3646, hsa-miR-98-5p, hsa-miR-21-3p, hsa-miR-128-3p, hsa-miR-548ac, hsa-miR-106b-5p,
hsa-miR-217-5p, hsa-miR-19a-3p, hsa-miR-19b-3p, hsa-miR-6509-5p, hsa-miR-139-3p, hsa-miR-6074, hsa-miR-144-3p, hsa-miR-5583-3p, hsa-miR-6816-3p, hsa-miR-365b-3p, hsa-miR-4500, hsa-miR-520d-5p, hsa-miR-133b, hsa-miR-3658, hsa-miR-6768-3p, hsa-miR-1252-3p, hsa-miR-6769b-5p, hsa-miR-30c-1-3p, hsa-miR-4721, hsa-miR-6877-5p, hsa-miR-202-3p, hsa-miR-744-3p, hsa-miR-30c-2-3p, hsa-miR-4722-5p, hsa-miR-603,
hsa-miR-6787-5p, hsa-miR-4797-5p, hsa-let-7c-5p, hsa-miR-1304-3p, hsa-miR-490-3p, hsa-miR-624-3p, hsa-miR-1178-3p, hsa-miR-34a-3p, hsa-miR-3941, hsa-miR-106b-3p, hsa-miR-4706, hsa-miR-432-3p, hsa-miR-146b-5p, hsa-miR-376a-5p, hsa-miR-429, hsa-miR-181c-5p, hsa-miR-10a-5p, hsa-miR-185-5p, hsa-miR-1251-3p, hsa-miR-7856-5p, hsa-miR-1277-5p, hsa-miR-1250-3p, hsa-miR-486-5p, hsa-miR-663a, hsa-miR-29a-5p,
hsa-miR-548d-3p, hsa-miR-4791, hsa-miR-6731-5p, hsa-miR-301a-3p, hsa-let-7e-5p, hsa-miR-18a-5p, hsa-miR-6857-5p, hsa-miR-128-2-5p, hsa-miR-764, hsa-miR-3183, hsa-miR-409-3p, hsa-miR-301a-5p, hsa-miR-6769a-5p, hsa-miR-5011-5p, hsa-miR-3187-3p, hsa-miR-3157-5p, hsa-miR-762, hsa-miR-10b-5p, hsa-miR-6800-3p, hsa-miR-504-5p, hsa-miR-3145-5p, hsa-miR-20b-5p, hsa-miR-524-5p, hsa-miR-193b-3p, hsa-miR-200c-5p,
hsa-miR-216a-5p, hsa-miR-4457, hsa-miR-4668-3p, hsa-miR-548z, hsa-miR-4440, hsa-miR-17-3p, hsa-miR-4520-3p, hsa-miR-190b-5p, hsa-miR-362-3p, hsa-miR-23a-3p, hsa-miR-105-5p, hsa-miR-4272, hsa-miR-4517, hsa-miR-1244, hsa-miR-4675, hsa-miR-548as-3p, hsa-miR-6847-5p, hsa-miR-6073, hsa-miR-107, hsa-miR-221-3p, hsa-miR-106a-5p, hsa-miR-6829-5p, hsa-miR-4529-5p, hsa-miR-4768-5p, hsa-miR-5683,
hsa-miR-331-5p, hsa-miR-331-3p, hsa-miR-6871-5p, hsa-miR-4456, hsa-miR-3934-3p, hsa-miR-130b-3p, hsa-miR-6842-3p, hsa-miR-205-5p, hsa-miR-3613-3p, hsa-miR-155-3p, hsa-miR-4520-2-3p, hsa-miR-2278, hsa-miR-484, hsa-miR-6817-3p, hsa-miR-4446-3p, hsa-miR-668-3p, hsa-miR-103a-3p, hsa-miR-214-3p, hsa-miR-6826-3p, hsa-miR-7852-3p, hsa-miR-635, hsa-miR-4646-3p, hsa-miR-1233-5p, hsa-miR-4498, hsa-miR-92a-3p,
hsa-miR-6512-5p, hsa-miR-31-3p, hsa-miR-193a-3p, hsa-miR-190a-3p, hsa-miR-384, hsa-miR-6887-3p, hsa-miR-302a-3p, hsa-miR-718, hsa-miR-142-3p, hsa-miR-26b-5p, hsa-miR-26a-5p, hsa-miR-6730-5p, hsa-miR-4796-5p, hsa-miR-222-3p, hsa-miR-218-5p, hsa-miR-3921, hsa-let-7i-5p, hsa-miR-597-5p, hsa-miR-519a-3p, hsa-miR-4691-3p, hsa-miR-6895-3p, hsa-miR-3174, hsa-miR-519d-3p, hsa-miR-200b-3p, hsa-miR-577,
hsa-miR-450a-1-3p, hsa-miR-92a-1-5p, hsa-let-7b-5p, hsa-miR-155-5p, hsa-miR-6762-5p, hsa-miR-548bb-3p, hsa-miR-6716-5p, hsa-miR-494-5p, hsa-miR-182-5p, hsa-miR-375-3p, hsa-miR-124-3p, hsa-miR-31-5p, hsa-let-7g-5p, hsa-miR-543, hsa-miR-382-5p, hsa-miR-320a-3p, hsa-miR-1287-5p, hsa-miR-4458, hsa-miR-6769b-3p, hsa-miR-6773-3p, hsa-miR-654-5p, hsa-let-7a-5p, hsa-miR-6881-5p, hsa-miR-4687-3p, hsa-miR-22-3p,
hsa-miR-3677-3p, hsa-miR-93-5p, hsa-miR-8085, hsa-miR-6499-3p, hsa-miR-607, hsa-miR-3620-5p, hsa-miR-142-5p, hsa-miR-21-5p, hsa-miR-4449, hsa-miR-1587, hsa-miR-4505, hsa-miR-196b-5p, hsa-miR-488-3p, hsa-miR-6833-3p, hsa-miR-4433b-5p, hsa-miR-23b-3p, hsa-miR-320c, hsa-miR-425-5p, hsa-miR-106a-3p, hsa-miR-200a-3p, hsa-miR-7110-3p, hsa-miR-8485, hsa-miR-7853-5p
